Organism: Gallus gallus
Source: Gene Ontology annotations
Aspect: biological process
Evidence codes: IBA biological aspect of ancestor; IEA electronic annotation

Genes annotated directly (5):
- FOXJ1 (forkhead box J1): involved in, IEA
- BANK1 (B-cell scaffold protein with ankyrin repeats 1): involved in, IBA
- TNFAIP3 (TNF alpha induced protein 3): involved in, IEA
- SAMSN1 (SAM domain, SH3 domain and nuclear localization signals 1): involved in, IBA
- LAPTM5 (lysosomal protein transmembrane 5): involved in, IEA

Further genes annotated to more specific terms (7):
TNFRSF21, TNFRSF13B, ATM, PARP3, SFRP1, BCL6, RC3H1

GO term: negative regulation of B cell activation
Any process that stops, prevents, or reduces the frequency, rate or extent of B cell activation.
Identifier: GO:0050869
Synonyms: down regulation of B cell activation; down-regulation of B cell activation; downregulation of B cell activation; negative regulation of B lymphocyte activation; negative regulation of B-cell activation; negative regulation of B-lymphocyte activation
Parent terms: is a regulation of B cell activation; is a negative regulation of lymphocyte activation
Regulates: negatively regulates B cell activation
Child terms with annotated genes: negative regulation of B cell proliferation (4); negative regulation of B cell differentiation (1); negative regulation of isotype switching (2)
